Yondelis
Homo sapiens, DSigDB

Evidence: text mining of abstracts

Genes named with it (5):
- ERCC1 (ERCC excision repair 1, endonuclease non-catalytic subunit): PMID 24371606, 21376569, 21287534, 22197612, 24192772, 21867914
- MTOR (mechanistic target of rapamycin kinase): PMID 24184974, 23673410, 22035513, 23714556, 22987955
- BRCA1 (BRCA1 DNA repair associated): PMID 24371606, 24195524, 21376569, 21287534, 22197612, 24692579
- ERCC5 (ERCC excision repair 5, endonuclease): PMID 21376569, 21805478, 21287534, 22197612, 24192772, 23364677
- CDT1 (chromatin licensing and DNA replication factor 1): PMID 19238326, 19238326, 24847656, 24847656, 23170086, 23170086
